Therapeutic Target Database, successful target

Drugs by highest clinical status
Approved: Simeprevir (modulator); BOCEPREVIR (modulator); Telaprevir (modulator); Glecaprevir; pibrentasvir (inhibitor); Sofosbuvir + velpatasvir + voxilaprevir (inhibitor)

Function: Core protein packages viral RNA to form a viral nucleocapsid, and promotes virion budding. Modulates viral translation initiation by interacting with HCV IRES and 40S ribosomal subunit. Also regulates many host cellular functions such as signaling pathways and apoptosis. Prevents the establishment of cellular antiviral state by blocking the interferon-alpha/beta (IFN-alpha/beta) and IFN-gamma signaling pathways and by inducing human STAT1 degradation. Thought to play a role in virus-mediated cell transformation leading to hepatocellular carcinomas. Interacts with, and activates STAT3 leading to cellular transformation. May repress the promoter of p53, and sequester CREB3 and SP110 isoform 3/Sp110b in the cytoplasm. Also represses cell cycle negative regulating factor CDKN1A, thereby interrupting an important check point of normal cell cycle regulation. Targets transcription factors involved in the regulation of inflammatory responses and in the immune response: suppresses NK-kappaB activation, and activates AP-1. Could mediate apoptotic pathways through association with TNF-type receptors TNFRSF1A and LTBR, although its effect on death receptor-induced apoptosis remains controversial. Enhances TRAIL mediated apoptosis, suggesting that it might play a role in immune-mediated liver cell injury. Seric core protein is able to bind C1QR1 at the T-cell surface, resulting in down-regulation of T-lymphocytes proliferation. May transactivate human MYC, Rous sarcoma virus LTR, and SV40 promoters. May suppress the human FOS and HIV-1 LTR activity. Alters lipid metabolism by interacting with hepatocellular proteins involved in lipid accumulation and storage. Core protein induces up-regulation of FAS promoter activity, and thereby probably contributes to the increased triglyceride accumulation in hepatocytes (steatosis) (By similarity).
Synonyms: HCV Hepacivirin/NS4A; HCV NS3P/NS4A; HCV p70/NS4A
Gene: HCV NS3/4A
Target: Hepatitis C virus Serine protease NS3/4A (HCV NS3/4A)
